Organism: Canis lupus familiaris
Source: miRDB v6.0
Method: targets predicted by MirTarget, scored from 50 to 100; a score above 80 is most likely real

Predicted targets, score 80 to 90 (15):
- INSYN2B (inhibitory synaptic factor family member 2B)
- RAB3D (RAB3D, member RAS oncogene family)
- SYTL2 (synaptotagmin like 2)
- RNASE9 (ribonuclease A family member 9 (inactive))
- FDFT1 (farnesyl-diphosphate farnesyltransferase 1)
- COLEC12 (collectin subfamily member 12)
- LZIC (leucine zipper and CTNNBIP1 domain containing)
- GALNT6 (polypeptide N-acetylgalactosaminyltransferase 6)
- PBRM1 (polybromo 1)
- C21H11orf58 (chromosome 21 C11orf58 homolog)
- SNAPIN (SNAP associated protein)
- PEX5 (peroxisomal biogenesis factor 5)
- PRKG1 (protein kinase cGMP-dependent 1)
- C11H5orf15 (chromosome 11 C5orf15 homolog)
- WBP1L (WW domain binding protein 1 like)

Predicted targets, score 90 to 100 (2):
CCDC22 HSP90B1

Transcript models since retired from RefSeq, score 80 or more (37):
- XM_005615687
- XM_005626909
- XM_005632439
- XM_005632440
- XM_005632441
- XM_005632442
- XM_005632445
- XM_005632448
- XM_005632449
- XM_005632450
- XM_005632452
- XM_005632453
- XM_005633412
- XM_005635648
- XM_005642335
- XM_014107556
- XM_014110681
- XM_014110859
- XM_014113922
- XM_014114039
- XM_014114040
- XM_014121867
- XM_014121868
- XM_014121869
- XM_014122644
- XM_014122645
- XM_014122646
- XM_014122647
- XM_014122648
- XM_014122649
- XM_014122650
- XM_014122651
- XM_014122652
- XM_014122654
- XM_014122656
- XM_845068
- XM_846955

microRNA: cfa-miR-769
